Organism: Homo sapiens
Source: ChEA3 tissue library, prostate
Content: genes co-expressed with the factor in samples of this tissue

Co-expressed genes (300):
PLPBP, RAB24, RPS20, BARX1, TOMM7, FN1, LAMTOR4, RP9, ASH2L, FRS3, RP11-844G16.1, AIF1, RPS10, SPDYE17, HTRA2, CD14, PAXX, FNDC1, TM2D2, B3GAT3, LY6H, RP11-252I14.1, NSUN5P2, MRPL2, MCCD1,
FAU, RPL10A, PSMD13, RNF7, NDUFA2, SMIM3, TBCC, HSPA8P11, PPM1AP1, PFN2, RP9P, PRRX2, NME8, RASSF1, SIT1, TRBV28, PILRA, TOR1B, RNASEH2C, RP11-374M1.9, ADAMDEC1, LOXL3, ZSCAN21, ASPN, ROM1,
RPL35, AC034198.7, C6orf136, GPIHBP1, H2AC25, MRPS18A, OCM, CHMP5, ATP6V1G2, SNX17, TRBV23-1, RP11-1134I14.6, SOD1P3, RPL24, RPS27A, RPL23AP15, VEGFB, MAD2L1BP, TRBJ2-7, RP1-281H8.3, LCN1, CTD-2197M16.1, RP3-492P14.2, OR10AH1P, LCE2C,
POLR2J, UBA52P5, HINT1, MTCH1, NELFE, UNC5CL, GTF2IRD1P1, GDF6, CLPS, DAPL1, HMHB1, RP3-344J20.1, GIMAP3P, MRPL54, LRRIQ4, GDF2, NFKBIL1, CCIN, RP3-455E7.1, SCGB2A2, KISS1R, AC012362.3, AGER, SLC46A2, RP11-89B16.2,
TRIM50, OFD1P10Y, ARMC12, RP3-395C13.1, POLR2G, CHST2, RP1-13D10.2, DCTN3, NPPB, FCER1G, NOX1, KRTAP5-9, PHB1P7, RPSAP47, GAS2L1P2, EDF1, RPS3, CLDN22, RP11-383J24.2, SELENOH, RP11-507K13.6, OR52K1, GLO1, ASS1P1, RPL29P19,
GPANK1, OR2AT1P, PRR18, RPP21, RPS18P9, OPN1SW, PPP1R14BP5, LRRC73, TRPC2, RP11-307I2.1, SMIM19, AC104650.1, MRPL14, LUZP6, KLHL2P1, RPL34, CLIC1, IRF5, PSMB8, TSGA10IP, AC006483.5, RP11-249L12.1, RNF152P1, LMAN2L, RP11-47A17.2,
TMEM45B, TPPP3, EEF1GP8, UBA52, C11orf42, FPR3, RP11-62H7.2, USP18, VDAC3, SMAP1, OR7E125P, CYP26A1, MTCO1P4, TSSC4, OR9Q1, ETV4, VPS28, CNPY3, CRYBA4, USP9YP19, RP11-229P13.27, DTNBP1, KCNK17, DLG2, RP1-200G19.1,
NDUFA8, KRT8P41, TMEM42, TUBB2BP1, FRG1, AC007322.7, CHST1, AC005682.6, C8orf58, HBB, OPN4, PSMB1, CICP22, RNF181, MARCO, UBE2D2, AC009947.2, APOM, ARPC4, GOLGA2P1, XKRYP4, XKRYP5, RP11-467H10.1, GIMAP6, AC008592.3,
FKBPL, RPL8, SLCO6A1, CCND3, TWIST1, PRRT1, CFAP144P1, WDR45B, EEF1B2, AC006033.22, RP11-276H19.4, RP11-341D18.5, RPLP2, PCOLCE, OFD1P9Y, TOMM6, MTRES1, PSMB4, CCDC152, CRTAC1, VMA22, RBMY2AP, UCK1, NPRL2, DOK2,
CNOT8, RP11-154P18.2, RBM46, ZFAND2B, PCGF1, CNPY4, AUP1, SF3B5, HRAS, CUTA, TMEM242, TRIM60P18, ABT1, MPC1, PLPP7, TBATA, PPT2-EGFL8, USF1, PEX39, VAMP8, TTC4P1, JAGN1, THBS2, ZKSCAN4, MAGEB17,
RAPSN, ZNF815P, USP9YP11, PTRHD1, RP11-251G23.2, AC105052.1, YIPF3, RPL37A, ZAR1, MRPL21, PRYP3, DOK4, RP11-79D8.2, TSPY12P, CARD9, AC104304.4, GAL3ST3, CREB3, CBLIF, COL1A2, NFU1, SMIM29, UBE2E1, HNRNPA1P65, AF186192.5,
ZFPL1, ZMAT2, RP11-427G18.1, RPL39, PYURF, PFDN6, CATSPER1, H2AP, SLC41A3, ETV7, SUCLG1, DDX56, MED19, APLNR, PDRG1, CHCHD2, THAP4, AC087650.1, YAE1, CHID1, BYSL, PSMA1, NR1H3, RPL32, RPS12

Transcription factor: BRF2 (BRF2 general transcription factor IIIB subunit)
